PD228414
Homo sapiens, Probes & Drugs

Targets (12):
- FFP: biochemical pActivity 4.8
- KMT2A (lysine methyltransferase 2A): biochemical pActivity 4.97
- MAPT (microtubule associated protein tau): biochemical pActivity 4.7
- MCOLN3 (mucolipin TRP cation channel 3): cellular pActivity 5.05
- MEN1 (menin 1): biochemical pActivity 4.97
- POLB (DNA polymerase beta): biochemical pActivity 4.4
- RECQL (RecQ like helicase): biochemical pActivity 4.45
- TNNC1 (troponin C1, slow skeletal and cardiac type): biochemical pActivity 5.31
- TNNI3 (troponin I3, cardiac type): biochemical pActivity 5.31
- TNNT2 (troponin T2, cardiac type): biochemical pActivity 5.31
- TRPN1: cellular pActivity 5.44
- USP2 (ubiquitin specific peptidase 2): biochemical pActivity 4.95
